# N(2)-(2-aminocyclohexyl)-N(6)-(3-chlorophenyl)-9-ethyl-9H-purine-2,6-diamine

Organism: Homo sapiens
Source: Harmonizome dataset CTD Gene-Chemical Interactions
Set type: chemical
Association: gene-chemical associations by manual literature curation
Measurement: association by literature curation

Genes (7):
- BCL2L11 (BCL2 like 11)
- CASP3 (caspase 3)
- CASP9 (caspase 9)
- CYCS (cytochrome c, somatic)
- MYC (MYC proto-oncogene, bHLH transcription factor)
- TP53 (tumor protein p53)
- XIAP (X-linked inhibitor of apoptosis)

Link: http://ctdbase.org/detail.go?type=chem&acc=C469937
